Organism: Homo sapiens
Source: miEAA, NPInter mature

microRNAs (2):
- hsa-miR-1228-3p
- hsa-miR-599

microRNA set: COX6A2
